# FOXA2 (forkhead box A2)

Organism: Homo sapiens
Source: ChEA3 tissue library, cervix
Content: genes co-expressed with the factor in samples of this tissue

Co-expressed genes (300):
COCH, PRSS3, ANO1, ZNF718, TUBBP5, MALL, ZNF625, FABP5P7, IVL, MAL2, AC027612.6, CTNNBIP1, GJB4, SCEL, ZNF137P, TMEM265, PCDHA12, P2RY1, FGF11, ZNF256, RP11-618P13.1, MGAT2, CSNK2A3, NLRP3P1, ANKRD6,
FAM91A1, SPTLC1P1, CARD11, TMEM191A, GPR15LG, MOCS1, SH3BP1, TTC6, CERS6, RP11-453E17.3, RP11-204M4.2, NT5C1B, AP003419.11, AC098826.5, RP11-1223D19.2, RP11-255H23.2, RP11-794P6.2, THSD1, ZNF525, SAA1, OVOL1, HNRNPA1P62, KIAA0040, ADIRF, YTHDF3,
ZFP92, ZNF883, MRPS31P4, ZFP90, LCE3D, CREB1, GJB6, FLG, TBC1D14, TPTE2P1, ETNK2, UGT2B7, KRT2, CTD-2666L21.1, RASA4DP, AC093724.2, FAM90A1, RP11-402P6.9, SYNJ2BP-COX16, ST13P20, RPL7L1P1, HNRNPA1P57, HSD3BP5, PTENP1, MYADM,
NCOR1P1, THBS4, TP53TG3D, BMS1P12, AC244489.1, TEX21P, HOXA9, LINC00431, IFNWP19, RP11-475I24.9, AC092835.2, FAM91A3P, REP15, RPSAP41, CYP4F25P, RIOX1, SAA2, ABTB3, CA3, RP11-262H14.11, RP11-17M15.2, RP11-611O2.3, IQUB, UBE2L4, CLCA3P,
HOXB4, AC243587.1, HMGN2P5, ADH1A, ERLEC1P1, TMEM61, MTTP, RP11-848P1.9, GJB5, CKS1BP7, PTCHD3P1, ADAD2, ZNF729, LINC03124, GPN1, UBE2Q2P16, MUCL3, HSD3BP4, SYT14P1, RP13-33H18.1, GLUD2, CD27, RP11-478C6.2, RP11-146B14.1, RFLNA,
TSSK1B, RP11-844P9.2, FREM1, RP11-211N8.3, ACOT6, AC096579.13, OR5BA1P, PCGF3, ADH1C, RP11-15B24.3, SFTA2, SAA2-SAA4, SBSN, BMS1P21, FKBP4P1, RP11-64D22.5, SMIM10L2A, TMEM191B, HMGN2P15, HSFY2, CSPG4P5, MRPL35P3, AC018735.1, AP002884.2, RP11-266K4.1,
CCDC179, OR2A20P, FAM90A12, ADAMTS19, GNRHR, GLYATL1P1, MYCN, OR2A4, MGAM2, RP11-404P21.9, HMGN2P27, SLC16A12, MUC22, ACR, XKR7, CLDN34, FAM187B2P, RP11-522B15.6, RP11-236F9.2, SAA4, SCAMP1, RP11-340E6.1, PTP4A1P6, PPP1R2P1, GXYLT1P4,
RP11-113C12.4, DEFB109A, PPP1R2P2, ACSM1, FAM86FP, RP11-343C2.9, ST13P15, RP11-81A22.5, ZNF705A, DEFB109B, RP11-433C9.3, IGKJ4, ANKRD62P1, TRBV27, FXYD6-FXYD2, UBE2Q2P11, RP11-119J18.1, SHISA6, DLGAP2, UGT2A3, PPP1R2B, RP11-182J1.14, RP11-481L19.3, CTD-2285G11.1, RP11-248C1.3,
MRPL42P4, IDSP1, LDC1P, PRSS2, NUS1P2, RP11-65B7.2, RP11-100G15.10, REG3A, H3-7, SMURF2P1, ZNF702P, IGKJ1, ACSM5P1, CDX1, RP11-206L10.8, RP11-574E24.3, RSU1P3, CADM3, ANTXRLP1, FAM90A26, CEACAM20, GLUD1P6, TMEM238L, CLCA4, AL365273.1,
PGAM2, IGKJ2, ZNF727, UBE2Q2P6, NTF3, FAM3D, RPL23AP49, RAET1L, DEFB109D, H3P4, FXYD2, RP11-613H2.1, CDR1, TRGV1, AC016582.2, RAB44, RP11-73B2.6, AC055876.1, RP11-322E11.6, OR2A1, RNF186, RP1-172N19.1, TRGV2, RP11-885B4.2, CRNN,
AC023908.1, SIGLEC6, KRT1, MFAP3L, RP13-210D15.9, OR52V1P, GPAA1P1, AC004381.8, RTL1, OR5BT1P, OR52H2P, MBL3P, PKHD1L1, RP13-210D15.4, RP11-403I13.9, TRIM26BP, OR7E101P, INHCAP, CYP4F24P, RP11-741G21.1, OR6F1, RP11-303G3.6, DSG1, PARP4P3, RP11-166N6.3,
RP11-382B18.5, ULK4P3, LINC02572, RP11-672F9.1, HCG22, RP11-1221G12.2, PRSS51, OR10Y1P, PFN1P10, PNOC, GPR79P, KRTDAP, CFAP47, MIPEPP3, OR5BK1P, CTD-2547E10.6, RP11-369J21.13, CYP2G1P, GUCY2C, RP1-131F15.2, RP11-301M17.1, ERICH2, CD177, RP11-402G3.3, CFAP99
